Organism: Canis lupus familiaris
Source: Gene Ontology annotations
Aspect: biological process
Evidence codes: IEA electronic annotation

Genes annotated directly (1):
- TMED10 (transmembrane p24 trafficking protein 10): involved in, IEA

GO term: protein localization to ERGIC
A process in which a protein is transported to, or maintained in, a location within the endoplasmic reticulum-Golgi intermediate compartment (ERGIC).
Identifier: GO:0106272
Parent terms: is a protein localization to Golgi apparatus
